Gene list: drosha
Organism: Homo sapiens
Source: Harmonizome dataset GeneRIF Biological Term Annotations
Set type: biological term
Association: gene-biological term associations from literature-supported statements describing functions of genes
Measurement: association by literature curation
drosha, ribonuclease type III. Members of the ribonuclease III superfamily of double-stranded (ds) RNA-specific endoribonucleases participate in diverse RNA maturation and decay pathways in eukaryotic and prokaryotic cells (Fortin et al., 2002 [PubMed 12191433]). The RNase III Drosha is the core nuclease that executes the initiation step of microRNA (miRNA) processing in the nucleus (Lee et al., 2003 [PubMed 14508493]).[supplied by OMIM, Mar 2008] (NCBI Entrez Gene Database, 29102)

Genes (27):
HNRNPA1, RNH1, XPO5, KHSRP, ZNF512B, TP53, E2F1, MIR21, MIR27B, TARDBP, AURKB, KMT2A, DROSHA, SNIP1, BRCA1, MLLT3, MIR630, TARBP2, AGO1, DICER1, SBDS, FUS, AFF1, MIR18A, AGO2,
PTEN, DGCR8
